# abolished protein localization to old cell tip during mitotic interphase

Organism: Schizosaccharomyces pombe
Source: PomBase single-locus phenotype annotations

A cell phenotype in which the localization of a protein to the old cell tip does not occur during interphase of the mitotic cell cycle.

Genes whose perturbation gives this phenotype (1):
- tea1 (cell end marker Tea1): tea1delta (deletion, microscopy) PMID:15184402

Identifier: FYPO:0007995
Parent terms: is a abolished protein localization to cell tip during mitotic interphase
